pyridoxal biosynthetic process
Danio rerio, Gene Ontology annotations

The chemical reactions and pathways resulting in the formation of 3-hydroxy-5-(hydroxymethyl)-2-methyl-4-pyridinecarboxaldehyde, one of the vitamin B6 compounds.

Identifier: GO:0042821
Synonyms: pyridoxal anabolism; pyridoxal biosynthesis; pyridoxal formation; pyridoxal synthesis
Parent terms: is a pyridoxal metabolic process; is a vitamin B6 biosynthetic process; is a aldehyde biosynthetic process
Aspect: biological process
Evidence codes: IMP mutant phenotype

Genes annotated directly (1):
- pnpo (pyridoxamine 5'-phosphate oxidase): involved in, IMP PMID:31759955
